skeletal muscle fiber adaptation
Bos taurus, Gene Ontology annotations

Any process in which the skeletal muscle fibers change their phenotypic profiles in response to altered functional demands and a variety of signals. Muscle fibers are formed by the maturation of myotubes. They can be classed as slow, intermediate/fast or fast.

Identifier: GO:0043503
Synonyms: skeletal muscle fibre plasticity; skeletal myofiber plasticity; skeletal myofibre plasticity
Parent terms: is a cellular response to stimulus; part of skeletal muscle adaptation
Aspect: biological process
Evidence codes: IBA biological aspect of ancestor; IEA electronic annotation

Genes annotated directly (2):
- MYOZ1 (myozenin 1): involved in, IBA
- MYOZ2 (myozenin 2): involved in, IBA; IEA
